FGFR2 Mutant Receptor Activation R-HSA-1839126
Homo sapiens, Enrichr library Reactome 2022

Set type: genes taking part in a curated pathway
Resource: https://reactome.org/download-data

Genes (33):
FGF9, POLR2C, GTF2F1, FGF8, POLR2L, POLR2K, POLR2I, FGF16, FGFR2, FGF7, GTF2F2, FGF20, FGF10, FGF22, FGF4, FGF6, POLR2J, FGF1, FGF23, FGF13, NCBP1, POLR2E, FGF3, FGF17, POLR2A,
NCBP2, FGF18, POLR2H, POLR2B, FGF5, POLR2D, POLR2G, POLR2F
